# modulation by host of viral RNA genome replication (GO:0044830)

Organism: Mus musculus
Source: miEAA, GO Annotations indirect mature

microRNAs (7):
mmu-miR-1192, mmu-miR-15a-5p, mmu-miR-194-5p, mmu-miR-495-3p, mmu-miR-5110, mmu-miR-743a-3p, mmu-miR-743b-3p
